# decreased thyroxine level

Organism: Mus musculus
Source: Mouse Genome Informatics, Mammalian Phenotype annotations of single-gene genotypes

less than the normal concentration of the major hormone derived from the thyroid gland; it normally affects cellular metabolism

Genes whose perturbation gives this phenotype (11):
- 4931414P19Rik (RIKEN cDNA 4931414P19 gene): 4931414P19Rik<em1Lych>/4931414P19Rik<em1Lych> PMID:28230092
- Ctsl (cathepsin L): Ctsl<tm1Cptr>/Ctsl<tm1Cptr> PMID:12782676
- Ggt1 (gamma-glutamyltransferase 1): Ggt1<dwg>/Ggt1<dwg>
- Hpn (hepsin): Hpn<tm1Qwu>/Hpn<tm1Qwu> PMID:17620368
- Mchr1 (melanin-concentrating hormone receptor 1): Mchr1<tm1Sqn>/Mchr1<tm1Sqn> PMID:11867747
- Prlr (prolactin receptor): Prlr<tm1Cnp>/Prlr<tm1Cnp> PMID:16166330
- Runx2 (runt related transcription factor 2): Runx2<tm1Kish>/Runx2<+> PMID:20375239
- Slco1c1 (solute carrier organic anion transporter family, member 1c1): Slco1c1<tm1.1Arte>/Slco1c1<tm1.1Arte> PMID:22294745
- Smpd3 (sphingomyelin phosphodiesterase 3, neutral): Smpd3<tm1Wst>/Smpd3<tm1Wst> PMID:15764706
- Trhr (thyrotropin releasing hormone receptor): Trhr<tm1Bau>/Trhr<tm1Bau> PMID:14988432
- Tshr (thyroid stimulating hormone receptor): Tshr<hyt>/Tshr<hyt> PMID:17932107

Further genes annotated to more specific terms (36):
Pnpla7, Ncor1, Ghr, Cxcr2, Tpst2, Dio3, Oat, Sirt1, Slc5a5, Ncf2, Vgf, Gdap2, Med1, htd, B4galt1, Trh, Pomc, Duox2, Pax8, Gcnt4, Cand2, Akt1, Thra, Ap1g1, Duoxa2,
Pdyn, Slc30a10, Crym, Ttr, Itprid2, Thrb, Tg, Slc26a7, Slc16a2, Lhx3, Ucp1

Identifier: MP:0005471
Synonyms: decreased T4 level; decreased thyroxin level; reduced T4 level; reduced thyroxin level; reduced thyroxine level
Parent terms: is a abnormal thyroxine level; is a decreased hormone level; is a decreased amino acid level
Child terms with annotated genes: decreased circulating thyroxine level (39)
